135 min post first-cleavage Ce
Caenorhabditis elegans, WormBase development annotations

The time period encompassing the 135th minute post first cleavage at 20 Centigrade with respect to Sulston's lineage tree.

Identifier: WBls:0000246
Parent terms: is a occurrent; is a C. elegans life stage occurring during gastrulation; part of gastrulating embryo Ce

Genes expressed at this stage: WBPaper00040986 (57):
- aptf-4 (Transcription factor aptf-4)
- attf-2 (AT hook Transcription Factor family)
- B0310.2 (C2H2-type domain-containing protein;Putative zinc finger protein B0310.2)
- cdc-5L (Cell division cycle 5-like protein)
- ceh-32 (Homeobox protein ceh-32)
- ceh-36 (Homeobox protein ceh-36)
- ceh-43 (Homeobox domain-containing protein;Homeobox protein ceh-43)
- cnd-1 (Neurogenic differentiation factor 1)
- cwn-1 (Protein Wnt-1)
- die-1 (C2H2-type domain-containing protein)
- dve-1 (Homeobox protein dve-1)
- egl-27 (Egg-laying defective protein 27;GATA-type domain-containing protein)
- elt-7 (Transcription factor elt-7)
- end-3 (GATA-type domain-containing protein)
- eor-1 (C2H2-type domain-containing protein;Zinc finger protein)
- F16B12.6 (DUF7747 domain-containing protein)
- F38C2.7 (C3H1-type domain-containing protein)
- fkh-4 (Forkhead box protein fkh-4)
- glp-1 (glp-1/Notch intracellular domain)
- his-72 (Histone H3.3 type 2)
- hlh-1 (Myoblast determination protein 1 homolog)
- hlh-26 (Helix-loop-helix protein 26)
- hmg-1.2 (High mobility group protein 1.2)
- hmg-11 (HMG)
- hnd-1 (Hand transcription factor 1)
- hsp-3 (Heat shock 70 kDa protein C)
- lin-13 (Zinc finger protein lin-13)
- lin-39 (Homeobox protein lin-39)
- lir-2 (C2H2-type domain-containing protein)
- lsy-27 (Zinc finger protein lsy-27)
- med-2 (GATA-type domain-containing protein)
- mep-1 (MOG interacting and ectopic P-granules protein 1)
- mir-57 (ncRNA)
- mml-1 (BHLH domain-containing protein;Protein WBSCR14 homolog)
- nhr-2 (Nuclear hormone receptor family member nhr-2)
- nhr-25 (Nuclear hormone receptor family member nhr-25)
- nhr-57 (Nuclear hormone receptor family member nhr-57)
- pal-1 (Homeobox protein pal-1)
- pes-1 (Forkhead box protein pes-1)
- pha-4 (Defective pharyngeal development protein 4)
- ref-1 (Regulator of fusion ref-1)
- sdc-2 (Sex determination and dosage compensation protein sdc-2)
- sdz-28 (BTB domain-containing protein)
- sdz-38 (C2H2-type domain-containing protein)
- sea-1 (T-box transcription factor 18)
- skr-8 (Skp1-related protein)
- sma-9 (Transcription factor sma-9)
- swsn-7 (ARID domain-containing protein;SWI/SNF chromatin remodeling complex subunit swsn-7)
- tbx-11 (Putative T-box protein 11)
- tbx-35 (T-box transcription factor tbx-35)
- tbx-37 (T-box protein 37)
- tbx-38 (T-box protein 38)
- tbx-8 (T-box transcription factor tbx-8)
- tlp-1 (Zinc finger protein tlp-1)
- tps-2 (Alpha,alpha-trehalose-phosphate synthase;Trehalose-6-phosphate phosphatase C-terminal domain-containing protein)
- unc-130 (Forkhead box protein unc-130)
- ZK185.1 (C2H2-type domain-containing protein;Coiled-coil domain-containing protein 52)
